Transcription factor: RUNX2 (RUNX family transcription factor 2)
Species: Homo sapiens
Database: ChEA3 tissue library, fibroblast
Content: genes co-expressed with the factor in samples of this tissue

Co-expressed genes (300):
ASGR1 RP1-296G17.3 SHISA9 MOBP NPFFR1 KB-1980E6.2 MAS1 MIR9-1HG PROSER3 FUT2 RND1 KLRK1 PCBD2 RP11-333E13.4 LGI1 FAM110D PSD4 CCDC170 BCL10 RIPPLY3 STAR AC083899.1 HNF1B EMCN RP5-928E24.4
ADAMTS18 ALG14 AICDA GAN PPIAL4G NOVA1 CD180 CRB1 PPIE TCEANC ADPRHL1 PEAK3 CTD-2062F14.2 GSTO2 FAR2P1 TRMT9B ADGRF1 TBR1 ADRB1 SLC16A10 ZNF688 C2 FOXB1 IFNL3P1 ABC7-42418200C9.1
LILRA5 ATP8A2 GPR157 TMPRSS11B TNIP3 KLF15 GDF7 MEIOC CRX RP11-252A24.2 KRTAP4-16 RBBP8P1 RP11-329N22.2 AFMID HS3ST4 FOXI2 SRGAP2B SRARP GAD2 C4orf36 SLITRK2 ZNF284 ITGAX ETV3 ZBTB25
TLCD2 HS3ST3B1 UCN3 DOCK8 RP11-350E12.5 ZNF285 AKAP13 CXXC4 AC074141.3 SCLY NTNG2 OR7E148P AC004386.4 DOK2 TMEM41A MSX1 SPMIP5 RP11-638L3.4 MYH7B OR8B5P ARK2C SLC24A4 OPRK1 CICP27 BROX
FBXO48 ANKRD34A NDRG2 UBE3D AC008686.1 RP11-350G24.2 IRF4 AC092638.2 SKIDA1 AC002429.5 RP11-628J14.1 DGAT2 CCNDBP1 NUGGC SLC26A4 PSPN CDC42SE2 CDKL1 TAF8 RP11-10O17.1 LDLRAD4 MPZL3 SYT12 TFAP2C CELF5
RD3 SLC25A48 STRN3 ASPA GCM1 C6orf132 ICA1L RPLP0P2 SRGAP2 ERLIN2 RHD AP1S3 DCAKD SLC15A1 MAFA CD3G C2orf68 EXOSC6 TSPAN32 SFI1 CCL16 GPLD1 GABRA1 NIFKP4 MKRN9P
AGBL2 HTRA4 AFF2 INO80C DISP2 AC004019.10 SLC12A5 NOVA2 LMOD2 POU2F3 RDH16 ZNF19 ELAPOR1 TMCO5B PAX6 ZNF66 RP1-34L19.1 STAC2 FOS POM121L9P PLXDC1 DAPK2 LMO3 TCAM1P CFAP97D1
AQR ABCC13 DNAJB5P1 SENP2 SGPL1 TDRD12 ZNF891 SLC48A1 AMER3 SIX3 PRDM1 TESPA1 ANKRD62 FAM76A EFCAB3 SP110 SLC30A7 RREB1 ZC3H4 DCP1A FKBP9P1 HSD17B7P2 LAIR1 XPNPEP3 EMP2
NT5DC3 POU3F3 ERO1A DLX6 CTCFL STK31 IQCN APOOL RPS3AP46 BORCS8 PPIL6 MDGA2 RP11-503N18.5 TTLL9 CYP3A5 GRIA4 H2BC26 SLC5A5 GXYLT2 PHACTR3 CORIN ZDHHC8BP REXO1L1P PCDHGB6 SLC36A2
BAG4 C4BPB APOA2 NOS1AP CLEC7A ARID5B FOXP2 SCRG1 TTC39C WBP2NL DAW1 KLRD1 C1orf174 FRMPD3 MAST3 FAM197Y8 SLC14A2 RP11-536C10.3 PRKN FZD10 R3HDM2 TMEM41B FGD5 AC007040.11 TERF2
STARD9 AC156455.2 ONECUT2 SAMD12 KCNA7 ASRGL1 EXOC3L4 KIR3DX1 CFAP157 CTTN PHACTR1 TRIM38 SIGLEC10 PXYLP1 FOSB XKR4 RPS6P21 REPS2 PCYT1B HIF3A DNAL1 CFAP69 PHC3 ESR2 CNR2
ZYG11A LINC02898 PPIAP19 TBL1XR1 ZNF286B FAM180B RP11-123C21.2 SUCLG2P4 TOR1AIP2 ARHGEF9 PPP1R9A C6orf62 MAPKBP1 NPAS3 VSX1 DSTNP1 KLHL33 DLX5 IL10RA CX3CL1 SLC25A16 PER2 TSPAN10 PPP2R2C POU5F1B
